Organism: Mus musculus
Source: miEAA, miRTarBase mature

microRNAs (5):
- mmu-miR-758-3p
- mmu-miR-3085-3p
- mmu-miR-3064-5p
- mmu-miR-149-5p
- mmu-miR-3059-5p

microRNA set: Fam129a
